# tia

Organism: Homo sapiens
Source: Harmonizome dataset GeneRIF Biological Term Annotations
Set type: biological term
Association: gene-biological term associations from literature-supported statements describing functions of genes
Measurement: association by literature curation

Brief reversible episodes of focal, nonconvulsive ischemic dysfunction of the brain having a duration of less than 24 hours, and usually less than one hour, caused by transient thrombotic or embolic blood vessel occlusion or stenosis. Events may be classified by arterial distribution, temporal pattern, or etiology (e.g., embolic vs. thrombotic). (From Adams et al., Principles of Neurology, 6th ed, pp814-6) (Experimental Factor Ontology, EFO_0003764)

Genes (9):
ACTB CRP ELAVL1 FAS GP1BA TIA1 TIAL1 TNNT2 VWF
